Organism: Homo sapiens
Source: Probes & Drugs

Targets (6):
- CHRNA7 (cholinergic receptor nicotinic alpha 7 subunit): agonist; biochemical pActivity 8.06; cellular pActivity 7.67; drug target
- HTR3A (5-hydroxytryptamine receptor 3A): biochemical pActivity 6.29; cellular pActivity 6.2
- HTR3B (5-hydroxytryptamine receptor 3B): biochemical pActivity 6.29; cellular pActivity 6.2
- HTR3C (5-hydroxytryptamine receptor 3C): biochemical pActivity 6.29; cellular pActivity 6.2
- HTR3D (5-hydroxytryptamine receptor 3D): biochemical pActivity 6.29; cellular pActivity 6.2
- HTR3E (5-hydroxytryptamine receptor 3E): biochemical pActivity 6.29; cellular pActivity 6.2

Compound: PHA-543613
